Organism: Sus scrofa
Source: Gene Ontology annotations
Aspect: biological process
Evidence codes: IEA electronic annotation

Genes annotated directly (1):
- ADRB2 (adrenoceptor beta 2): involved in, IEA

GO term: positive regulation of mini excitatory postsynaptic potential
Any process that increases the frequency, rate or extent of mini excitatory postsynaptic potential. Mini excitatory postsynaptic potential is a process that leads to a temporary increase in postsynaptic potential due to the flow of positively charged ions into the postsynaptic cell, induced by the spontaneous release of a single vesicle of an excitatory neurotransmitter into the synapse.
Identifier: GO:0061885
Parent terms: is a regulation of mini excitatory postsynaptic potential; is a positive regulation of excitatory postsynaptic potential
Regulates: positively regulates mini excitatory postsynaptic potential
